Organism: Homo sapiens
Source: Human Phenotype Ontology gene annotations

Genes with this phenotype in their diseases (4):
- ADAR (adenosine deaminase RNA specific): Familial infantile bilateral striatal necrosis (ORPHA:225154, frequent)
- MT-ATP6 (mitochondrially encoded ATP synthase 6): Familial infantile bilateral striatal necrosis (ORPHA:225154, frequent)
- NUP54 (nucleoporin 54): Familial infantile bilateral striatal necrosis (ORPHA:225154, frequent)
- NUP62 (nucleoporin 62): Familial infantile bilateral striatal necrosis (ORPHA:225154, frequent)

Further genes annotated to more specific terms (15):
- ASNS (asparagine synthetase (glutamine-hydrolyzing))
- BSCL2 (BSCL2 lipid droplet biogenesis associated, seipin)
- FOXP2 (forkhead box P2)
- FTL (ferritin light chain)
- HTT (huntingtin)
- JPH3 (junctophilin 3)
- LONP1 (lon peptidase 1, mitochondrial)
- NDUFAF5 (NADH:ubiquinone oxidoreductase complex assembly factor 5)
- NEK1 (NIMA related kinase 1)
- OPHN1 (oligophrenin 1)
- SLC2A3 (solute carrier family 2 member 3)
- TIMM8A (translocase of inner mitochondrial membrane 8A)
- TREM2 (triggering receptor expressed on myeloid cells 2)
- TYROBP (transmembrane immune signaling adaptor TYROBP)
- VPS13A (vacuolar protein sorting 13 homolog A)

Phenotype: Atrophy/Degeneration involving the caudate nucleus
Identifier: HP:0007374
Parent terms: is a Abnormal caudate nucleus morphology; is a Atrophy/Degeneration affecting the cerebrum
Child terms with annotated genes: Caudate atrophy (15)
